# Endothelial cells, Embryonic stem cells

Organism: Homo sapiens
Source: singleCellBase
Tissue: Embryonic stem cells

Markers, PMID 32946788 (3):
CD34 PECAM1 CDH5

Papers: Multi-layered Spatial Transcriptomics Identify Secretory Factors Promoting Human Hematopoietic Stem Cell Development
